Organism: Rattus norvegicus
Source: Rat Genome Database disease ontology annotations
Evidence codes: ISO sequence orthology

Genes annotated directly (1):
- Ficd (FIC domain protein adenylyltransferase): ISO from OMIM; ISO from ClinVar PMID:25741868

Disease: hereditary spastic paraplegia 92
A hereditary spastic paraplegia that has material basis in homozygous or compound heterozygous mutation in the FICD gene on chromosome 12q23.
Identifier: DOID:0070644
Synonyms: autosomal recessive spastic paraplegia 92; SPG92
Parent terms: is a autosomal recessive disease; is a hereditary spastic paraplegia
